PNPLA2 (Homo sapiens): relations recorded in MSigDB transcription factor motif sets

PNPLA2 has its expression controlled by ESR1; FOXF2; FOXO1; FOXO4; HNF4A; MYOD1; NR2F2; PITX2; PPARA; SP1; SRY; TCF3.